# ginkgolide-M

Organism: Homo sapiens
Source: Probes & Drugs

Targets (4):
- GLRA1 (glycine receptor alpha 1): inhibitor
- GLRA2 (glycine receptor alpha 2): inhibitor
- GLRA3 (glycine receptor alpha 3): inhibitor
- GLRB (glycine receptor beta): inhibitor
